Organism: Homo sapiens
Source: Gene Ontology annotations
Aspect: cellular component
Evidence codes: IDA direct assay; IEA electronic annotation

Genes annotated directly (2):
- PDZD8 (PDZ domain containing 8): is active in, IDA PMID:31636202; IDA PMID:32686675; IDA PMID:33912962; IDA PMID:40839735; 2 more | located in, IEA
- ZFYVE27 (zinc finger FYVE-type containing 27): is active in, IDA PMID:32686675

GO term: endoplasmic reticulum-lysosome membrane contact site
An organelle membrane contact site between the endoplasmic reticulum membrane and the lysosomal membrane.
Identifier: GO:7770052
Synonyms: ER-lysosome contact site; ER-lysosome MCS; lysosome-ER membrane contact site
Parent terms: is a endoplasmic reticulum-vacuole membrane contact site; is a endoplasmic reticulum-endolysosomal membrane contact site
